Signal Release (GO:0023061)
Homo sapiens, Enrichr library GO Biological Process 2026

Set type: genes annotated to a Gene Ontology biological process
Resource: http://www.geneontology.org/

Genes (11):
- ABCA1 (ATP binding cassette subfamily A member 1)
- ABCC4 (ATP binding cassette subfamily C member 4 (PEL blood group))
- ADAM17 (ADAM metallopeptidase domain 17)
- ADAM8 (ADAM metallopeptidase domain 8)
- FFAR4 (free fatty acid receptor 4)
- LEP (leptin)
- NOS2 (nitric oxide synthase 2)
- PCSK5 (proprotein convertase subtilisin/kexin type 5)
- PORCN (porcupine O-acyltransferase)
- SLC44A4 (solute carrier family 44 member 4)
- WLS (Wnt ligand secretion mediator)
